Gene list: T Helper cell:Eye
Species: Homo sapiens
Database: Enrichr library CellMarker Augmented 2021
Set type: marker genes of a cell type
Resource: http://biocc.hrbmu.edu.cn/CellMarker/

Genes (99):
- CD52 (CD52 molecule)
- ITGAL (integrin subunit alpha L)
- NFAM1 (NFAT activating protein with ITAM motif 1)
- TLR8 (toll like receptor 8)
- GIMAP8 (GTPase, IMAP family member 8)
- PLCB2 (phospholipase C beta 2)
- ITGAX (integrin subunit alpha X)
- HAVCR2 (hepatitis A virus cellular receptor 2)
- CSF3R (colony stimulating factor 3 receptor)
- MS4A4A (membrane spanning 4-domains A4A)
- LSP1 (lymphocyte specific protein 1)
- CD4 (CD4 molecule)
- LCP2 (lymphocyte cytosolic protein 2)
- RASAL3 (RAS protein activator like 3)
- MS4A7 (membrane spanning 4-domains A7)
- FCER1G (Fc epsilon receptor Ig)
- TNFSF8 (TNF superfamily member 8)
- SIGLEC1 (sialic acid binding Ig like lectin 1)
- GIMAP5 (GTPase, IMAP family member 5)
- CYTIP (cytohesin 1 interacting protein)
- CD48 (CD48 molecule)
- MNDA (myeloid cell nuclear differentiation antigen)
- GIMAP7 (GTPase, IMAP family member 7)
- FGL2 (fibrinogen like 2)
- LAPTM5 (lysosomal protein transmembrane 5)
- PTPRC (protein tyrosine phosphatase receptor type C)
- HCST (hematopoietic cell signal transducer)
- LILRB2 (leukocyte immunoglobulin like receptor B2)
- ITGAM (integrin subunit alpha M)
- GIMAP4 (GTPase, IMAP family member 4)
- CD300A (CD300a molecule)
- GPR183 (G protein-coupled receptor 183)
- CD53 (CD53 molecule)
- SELPLG (selectin P ligand)
- CLEC10A (C-type lectin domain containing 10A)
- CCR5 (C-C motif chemokine receptor 5)
- CTSS (cathepsin S)
- NCKAP1L (NCK associated protein 1 like)
- AOAH (acyloxyacyl hydrolase)
- APOBR (apolipoprotein B receptor)
- PLEK (pleckstrin)
- SIGLEC9 (sialic acid binding Ig like lectin 9)
- CYTH4 (cytohesin 4)
- RNASE6 (ribonuclease A family member 6)
- LYZ (lysozyme)
- PIK3R6 (phosphoinositide-3-kinase regulatory subunit 6)
- GIMAP6 (GTPase, IMAP family member 6)
- IL10RA (interleukin 10 receptor subunit alpha)
- ITGB2 (integrin subunit beta 2)
- IKZF1 (IKAROS family zinc finger 1)
- CD74 (CD74 molecule)
- CCR1 (C-C motif chemokine receptor 1)
- TNFRSF1B (TNF receptor superfamily member 1B)
- SASH3 (SAM and SH3 domain containing 3)
- CD300LF (CD300 molecule like family member f)
- MYO1F (myosin IF)
- PARVG (parvin gamma)
- CD2 (CD2 molecule)
- CLEC12A (C-type lectin domain family 12 member A)
- GIMAP1 (GTPase, IMAP family member 1)
- HCK (HCK proto-oncogene, Src family tyrosine kinase)
- CCR2 (C-C motif chemokine receptor 2)
- LST1 (leukocyte specific transcript 1)
- DPEP2 (dipeptidase 2)
- ALOX5AP (arachidonate 5-lipoxygenase activating protein)
- SNX20 (sorting nexin 20)
- C3AR1 (complement C3a receptor 1)
- GMFG (glia maturation factor gamma)
- MS4A6A (membrane spanning 4-domains A6A)
- SPI1 (Spi-1 proto-oncogene)
- PSTPIP1 (proline-serine-threonine phosphatase interacting protein 1)
- CD84 (CD84 molecule)
- BIN2 (bridging integrator 2)
- ARHGAP30 (Rho GTPase activating protein 30)
- DOK2 (docking protein 2)
- LY86 (lymphocyte antigen 86)
- TAGAP (T cell activation RhoGTPase activating protein)
- MS4A14 (membrane spanning 4-domains A14)
- FGR (FGR proto-oncogene, Src family tyrosine kinase)
- SIGLEC7 (sialic acid binding Ig like lectin 7)
- HLA-DPB1 (major histocompatibility complex, class II, DP beta 1)
- FCGR3A (Fc gamma receptor IIIa)
- TYROBP (transmembrane immune signaling adaptor TYROBP)
- CD86 (CD86 molecule)
- CD300C (CD300c molecule)
- NCF4 (neutrophil cytosolic factor 4)
- HCLS1 (hematopoietic cell-specific Lyn substrate 1)
- MPEG1 (macrophage expressed 1)
- ARHGAP9 (Rho GTPase activating protein 9)
- LILRA1 (leukocyte immunoglobulin like receptor A1)
- LAIR1 (leukocyte associated immunoglobulin like receptor 1)
- PIK3R5 (phosphoinositide-3-kinase regulatory subunit 5)
- TIPE2 (TNF alpha induced protein 8 like 2)
- HK3 (hexokinase 3)
- AIF1 (allograft inflammatory factor 1)
- JAML (junction adhesion molecule like)
- SLA (Src like adaptor)
- C1orf162 (chromosome 1 open reading frame 162)
- CSF1R (colony stimulating factor 1 receptor)
